GO term: cardiac vascular smooth muscle cell development
Species: Bos taurus
Database: Gene Ontology annotations
Description: The process whose specific outcome is the progression of a cardiac vascular smooth muscle cell over time, from its formation to the mature state.
Identifier: GO:0060948
Synonyms: heart vascular smooth muscle cell development
Parent terms: is a cardiac cell development; is a vascular associated smooth muscle cell development; part of cardiac vascular smooth muscle cell differentiation
Aspect: biological process
Evidence codes: IEA electronic annotation

Genes annotated directly (1):
- NOTCH1 (notch receptor 1): involved in, IEA
